# LINC02630

Organism: Homo sapiens
Source: Enrichr library lncHUB lncRNA Co-Expression
Set type: genes whose expression correlates most with the named gene across public RNA-seq samples
Resource: https://amp.pharm.mssm.edu/lnchub/

Genes (100):
SLC35G3, MPZL1, BGN, WWP2, SPATA3, GOLGA6C, KIAA1549, MFGE8, TBX19, TRPV4, DKKL1, IRX1, NTRK3, OR9Q1, LYPD4, ACAN, BOC, SHOX, SHC4, GPR12, KCNK5, CREB3L2, NFILZ, DEFB118, SFRP1,
CST8, ESX1, FAM221B, RCSD1, HS3ST4, STK38L, VTCN1, ZNF462, OR5A1, SFT2D2, RAD51B, GOLGA6B, C3orf70, OR2B3, SLC35G4, ROPN1, CHRM3, CFAP58, PRSS37, NCMAP, PRELP, DTNB, EN1, OR10K1, PNMA8A,
MSMP, SLC19A4P, CATSPER4, NCAN, GJD4, SERTAD4, DAP, OR5W2, TRIM75, WIF1, NFIB, GOLGA8G, OR4K2, GLYATL2, FAM135B, QRICH2, CBLL2, DEFB105A, GOLGA6A, LGR6, ESYT2, A2M, KRT27, GOLGA6D, GLT6D1,
ZBTB8B, KRT71, HACD2, COL2A1, ROPN1B, TMEM225, ASB18, TAAR5, OR6S1, TMPRSS12, RGP1, DAOA, PROP1, GASK1A, SEC14L3, ADGRG2, NES, SLC35G5, EPHB1, KRT26, FZD9, CRX, GOLGA8F, CYLC2, TEX54
